Organism: Rattus norvegicus
Source: Gene Ontology annotations
Aspect: biological process
Evidence codes: ISO sequence orthology

Genes annotated directly: acts upstream of or within, ISO (4):
- Csmd1 (CUB and Sushi multiple domains 1)
- Esr1 (estrogen receptor 1)
- Med1 (mediator complex subunit 1)
- Vdr (vitamin D receptor)

Further genes annotated to more specific terms (3):
Pgr, Ar, Wnt4

GO term: mammary gland branching involved in pregnancy
The process in which the branching structure of the mammary gland duct is generated and organized as a part of pregnancy.
Identifier: GO:0060745
Parent terms: is a developmental process involved in reproduction; is a maternal process involved in female pregnancy; is a branching involved in mammary gland duct morphogenesis
Child terms with annotated genes: tertiary branching involved in mammary gland duct morphogenesis (3)
